Set: Dystonia
Species: Homo sapiens
Database: Enrichr library Jensen DISEASES
Set type: genes associated with a disease
Resource: http://diseases.jensenlab.org/

Genes (28):
- ACTB (actin beta)
- ANO3 (anoctamin 3)
- ATP1A3 (ATPase Na+/K+ transporting subunit alpha 3)
- BCAP31 (B cell receptor associated protein 31)
- CACNA1B (calcium voltage-gated channel subunit alpha1 B)
- CIZ1 (CDKN1A interacting zinc finger protein 1)
- COL6A3 (collagen type VI alpha 3 chain)
- DRD5 (dopamine receptor D5)
- GNAL (G protein subunit alpha L)
- HPCA (hippocalcin)
- KCTD17 (potassium channel tetramerization domain containing 17)
- MT-ND4 (mitochondrially encoded NADH dehydrogenase 4)
- MT-ND6 (mitochondrially encoded NADH dehydrogenase 6)
- PLA2G6 (phospholipase A2 group VI)
- PNKD (PNKD metallo-beta-lactamase domain containing)
- PRKRA (protein activator of interferon induced protein kinase EIF2AK2)
- PRRT2 (proline rich transmembrane protein 2)
- SGCE (sarcoglycan epsilon)
- SLC2A1 (solute carrier family 2 member 1)
- SLC30A10 (solute carrier family 30 member 10)
- SLC6A3 (solute carrier family 6 member 3)
- SPR (sepiapterin reductase)
- TAF1 (TATA-box binding protein associated factor 1)
- TH (tyrosine hydroxylase)
- THAP1 (THAP domain containing 1)
- TIMM8A (translocase of inner mitochondrial membrane 8A)
- TOR1A (torsin family 1 member A)
- TUBB4A (tubulin beta 4A class IVa)
